# childhood oligodendroglioma

Organism: Homo sapiens
Source: Harmonizome dataset DISEASES Text-mining Gene-Disease Association Evidence Scores
Set type: disease
Association: gene-disease associations from automated text-mining of biomedical literature
Measurement: association by text-mining

Genes (12):
PLPP3, OLIG2, PDCD5, IDH1, TNFRSF4, TP73, GFAP, RBFOX3, MIB1, DPYD, SYP, TP53
